Set: Leukopenia
Species: Homo sapiens
Database: Enrichr library GeDiPNet 2023
Set type: genes associated with a disease
Resource: http://gedipnet.bicnirrh.res.in/

Genes (92):
ADA2, AK2, ARHGAP31, ASPG, ATP6AP1, BCOR, BLOC1S6, BRCA1, BRCA2, BRIP1, BTNL2, CSF3, CTLA4, DDX41, DIPK1A, DKC1, DLL4, DNASE1, DOCK6, ENG, EOGT, ERCC4, ERCC6L2, FANCA, FANCB,
FANCC, FANCD2, FANCE, FANCF, FANCG, FANCI, FANCL, FANCM, FCGR2A, FCGR2B, FIP1L1, FTO, GBA1, HLA-DRB1, HMGCL, IFNA2, IL2, IL3, IRF2BP2, IVD, LYST, MAD2L2, MCPH1, MMUT, MTHFR,
MYSM1, NABP1, NAT2, NOTCH1, NPM1, NUDT15, NUMA1, PALB2, PML, PRF1, PRKAR1A, PTPN22, RAD51, RAD51C, RARA, RBPJ, RFWD3, RPL35A, RPL5, RPS14, RTEL1, SARS2, SCARB2, SH2D1A, SLC46A1,
SLC7A7, SLX4, STAG2, STAT3, STAT5B, STING1, TBL1XR1, TERT, TGFB1, TINF2, TPMT, TREX1, UBE2T, VPS13B, VPS45, XRCC2, ZBTB16
